# NONHSAG051974

Organism: Homo sapiens
Source: miEAA, NPInter mature

microRNAs (13):
hsa-miR-188-3p, hsa-miR-4319, hsa-miR-668-3p, hsa-miR-339-5p, hsa-miR-6866-3p, hsa-miR-362-5p, hsa-miR-125a-3p, hsa-miR-330-3p, hsa-miR-371a-3p, hsa-miR-125b-5p, hsa-miR-331-3p, hsa-miR-6835-3p, hsa-miR-205-5p
